Organism: Homo sapiens
Source: miEAA, NPInter mature

microRNAs (251):
hsa-miR-634, hsa-miR-1184, hsa-miR-205-3p, hsa-miR-1297, hsa-miR-9-3p, hsa-miR-4315, hsa-miR-877-3p, hsa-miR-3131, hsa-miR-139-3p, hsa-miR-15b-3p, hsa-miR-181b-5p, hsa-miR-519e-3p, hsa-miR-544a, hsa-miR-711, hsa-miR-302b-3p, hsa-miR-765, hsa-miR-581, hsa-miR-31-3p, hsa-miR-892b, hsa-miR-663b, hsa-miR-933, hsa-miR-302d-3p, hsa-miR-3183, hsa-miR-545-3p, hsa-miR-4262,
hsa-miR-1248, hsa-miR-664a-3p, hsa-miR-132-3p, hsa-miR-200a-3p, hsa-miR-595, hsa-miR-1298-5p, hsa-miR-541-3p, hsa-miR-4255, hsa-miR-103b, hsa-miR-769-3p, hsa-miR-148a-3p, hsa-miR-548n, hsa-miR-33a-3p, hsa-miR-32-3p, hsa-miR-4282, hsa-miR-324-3p, hsa-miR-409-3p, hsa-miR-1258, hsa-miR-181a-3p, hsa-miR-181d-5p, hsa-miR-1206, hsa-miR-3171, hsa-miR-381-3p, hsa-miR-212-3p, hsa-miR-501-3p,
hsa-miR-19b-2-5p, hsa-miR-19a-3p, hsa-miR-125b-1-3p, hsa-miR-4274, hsa-miR-380-3p, hsa-miR-100-3p, hsa-miR-4312, hsa-miR-30b-3p, hsa-miR-618, hsa-miR-487b-3p, hsa-miR-122-3p, hsa-miR-101-3p, hsa-miR-200c-3p, hsa-miR-1185-5p, hsa-miR-767-3p, hsa-miR-126-3p, hsa-miR-135b-3p, hsa-miR-181c-3p, hsa-miR-548c-3p, hsa-miR-188-3p, hsa-miR-4300, hsa-miR-183-3p, hsa-miR-379-3p, hsa-miR-498-5p, hsa-miR-450b-3p,
hsa-miR-513b-5p, hsa-miR-944, hsa-miR-98-5p, hsa-miR-512-3p, hsa-miR-4297, hsa-miR-26b-3p, hsa-miR-647, hsa-miR-633, hsa-miR-525-3p, hsa-miR-548t-5p, hsa-miR-186-3p, hsa-miR-22-3p, hsa-miR-211-5p, hsa-miR-611, hsa-miR-124-3p, hsa-miR-758-3p, hsa-miR-1263, hsa-miR-30d-3p, hsa-miR-326, hsa-miR-624-3p, hsa-miR-410-3p, hsa-miR-338-3p, hsa-miR-922, hsa-miR-30a-3p, hsa-miR-192-3p,
hsa-miR-450a-5p, hsa-miR-548b-3p, hsa-miR-4307, hsa-miR-18b-3p, hsa-miR-3154, hsa-miR-105-3p, hsa-miR-320e, hsa-miR-3180-3p, hsa-miR-3115, hsa-miR-377-3p, hsa-miR-569, hsa-miR-15a-3p, hsa-miR-548o-3p, hsa-miR-155-3p, hsa-miR-218-1-3p, hsa-miR-578, hsa-miR-1976, hsa-miR-150-3p, hsa-miR-4257, hsa-miR-518a-3p, hsa-miR-3133, hsa-miR-600, hsa-miR-889-3p, hsa-miR-630, hsa-miR-532-3p,
hsa-miR-424-3p, hsa-miR-195-3p, hsa-miR-502-3p, hsa-miR-1265, hsa-miR-433-3p, hsa-miR-617, hsa-miR-30c-2-3p, hsa-miR-648, hsa-miR-515-3p, hsa-miR-605-5p, hsa-miR-187-3p, hsa-miR-19b-1-5p, hsa-miR-26a-1-3p, hsa-miR-4327, hsa-miR-141-3p, hsa-miR-942-5p, hsa-miR-412-3p, hsa-miR-300, hsa-miR-590-3p, hsa-miR-3143, hsa-miR-656-3p, hsa-miR-651-5p, hsa-miR-16-2-3p, hsa-miR-1278, hsa-miR-106a-3p,
hsa-miR-4323, hsa-miR-23b-3p, hsa-miR-4266, hsa-miR-21-3p, hsa-miR-1257, hsa-miR-514b-3p, hsa-miR-223-3p, hsa-miR-4271, hsa-miR-2053, hsa-miR-920, hsa-miR-151a-3p, hsa-miR-3192-5p, hsa-miR-561-3p, hsa-miR-4291, hsa-miR-3142, hsa-miR-548p, hsa-miR-3134, hsa-miR-373-3p, hsa-miR-3169, hsa-miR-23a-3p, hsa-miR-452-3p, hsa-miR-10a-3p, hsa-miR-455-3p, hsa-miR-4317, hsa-miR-323a-3p,
hsa-miR-302c-3p, hsa-miR-3120-3p, hsa-miR-330-3p, hsa-miR-1226-3p, hsa-miR-499a-3p, hsa-miR-1251-5p, hsa-miR-135a-5p, hsa-miR-4288, hsa-miR-1245a, hsa-miR-335-3p, hsa-miR-382-3p, hsa-miR-27a-3p, hsa-miR-301b-3p, hsa-miR-548u, hsa-miR-582-3p, hsa-miR-429, hsa-miR-505-3p, hsa-miR-1972, hsa-miR-759, hsa-miR-30c-1-3p, hsa-miR-1285-3p, hsa-miR-362-3p, hsa-miR-1299, hsa-miR-527, hsa-miR-524-3p,
hsa-miR-1305, hsa-miR-606, hsa-miR-497-3p, hsa-miR-219a-1-3p, hsa-miR-138-2-3p, hsa-miR-204-5p, hsa-miR-589-3p, hsa-miR-513a-3p, hsa-miR-649, hsa-miR-1260a, hsa-miR-4275, hsa-miR-766-3p, hsa-miR-490-3p, hsa-miR-2115-3p, hsa-miR-3074-3p, hsa-miR-539-5p, hsa-miR-1260b, hsa-miR-375-3p, hsa-miR-198, hsa-miR-1178-3p, hsa-miR-616-3p, hsa-miR-301a-3p, hsa-miR-4328, hsa-miR-145-3p, hsa-miR-612,
hsa-miR-411-3p, hsa-miR-421, hsa-miR-506-3p, hsa-miR-632, hsa-miR-548l, hsa-miR-508-3p, hsa-miR-142-3p, hsa-miR-3176, hsa-miR-200b-3p, hsa-miR-516b-3p, hsa-miR-3163, hsa-miR-516a-3p, hsa-miR-16-1-3p, hsa-miR-27b-3p, hsa-miR-513c-5p, hsa-miR-26a-2-3p, hsa-miR-520a-3p, hsa-miR-520d-3p, hsa-miR-449b-3p, hsa-miR-607, hsa-miR-500b-5p, hsa-miR-144-3p, hsa-miR-556-3p, hsa-miR-3201, hsa-miR-509-3p,
hsa-miR-587

microRNA set: GRIA2
